Organism: Homo sapiens
Source: ChEA3 tissue library, adipose
Content: genes co-expressed with the factor in samples of this tissue

Co-expressed genes (300):
SIRT6, FBXW9, KPTN, TMEM115, DOHH, B3GAT3, ZNF581, MLST8, NUDT16L1, ZNF579, CBX8, BLOC1S4, AC004967.7, ADCK5, TMEM250, B3GALT6, CTU1, SIGMAR1, RHOD, MRM1, BCAT2, SAC3D1, YIF1B, REXO4, YIF1A,
AJM1, FAAP100, SSR4, MYPOP, MPG, SLX9, RPL36, ZNF787, GFUS, RAB40C, ITPA, JOSD2, TSEN34, POP7, YIPF2, LMAN2, TRMT61A, DDA1, AP2S1, PTDSS2, RPUSD1, FAM53A, TMUB1, MAP2K2, MRPL28,
COMMD5, NFKBIL1, SDHAF1, UBTD1, COPE, UQCC4, RPL18, PUF60, FASTK, LRRC47, GEMIN7, HSPBP1, TMEM129, FDX2, CHMP1A, SURF2, ZNF837, WDR5, PGAP6, MRPS34, BORCS6, CUTA, UBL7, TMEM198, ZNHIT2,
TMEM161A, GJD3, ZNF408, GMPPA, MLF2, PHPT1, ENTR1, MRPS12, CHID1, BSG, NCLN, TUFM, ZMYND19, SPSB2, TIMM13, FBXL12, ETHE1, SLC39A3, ADAMTS13, NICOL1, ZNF768, SPHK2, SLC25A6, ANKRD24, DPM2,
LONP1, TRAF7, PRELID1, PIERCE1, TBL3, PSMD3, SPINDOC, C8orf82, AP2A1, MRPL4, URM1, PRR22, SLC66A1, PEX6, RUSF1, UFSP1, SMARCD3, TMEM79, CCDC22, ZBTB22, ZNF628, ALG3, TPRA1, ENTPD6, VPS37D,
RABEP2, ABHD8, DVL2, MZT2B, MDH2, CCDC71, EIF4EBP1, RHBDL1, SCAND1, LYPLA2, TEKTIP1, TAF6L, MBD3, EIF3F, FBXL15, HPS6, RPS5, TMEM187, RFNG, HSD11B1L, ROGDI, SLC25A38, SARS2, SCAMP3, EMD,
SLC35B2, RIC8A, CHLSN, SCYL1, POMGNT2, LIN7B, FIZ1, ADAT3, IRF2BP1, POLRMT, TMEM150A, NHP2, PHF23, CLTA, VAX2, NT5C, TSSC4, KIAA2013, ABHD16B, MROH6, SLC33A2, DGCR6L, NTMT1, COPS7A, TBCB,
TMEM177, SLC35A2, COMT, JTB, TARBP2, MACROD1, CCDC137, MRPL38, NRL, PTPA, SEC13, DMAC2, SSNA1, RPL8, PSMG3, ETV2, DOLPP1, DPH2, PRDX5, GARIN5A, ANTKMT, MAPK12, STX10, OXLD1, EIF3G,
DVL1, OGFR, RHBDD3, ALG1, TSPAN17, MIIP, GPAA1, EVI5L, RTL8C, PAOX, CDC34, ARHGAP39, FAM89B, POLD2, DDX49, TIGD5, AIP, RPL26L1, SPRN, TSR3, RP4-583P15.15, OAZ1, ADRM1, NOSIP, PPP5C,
MRPS24, ELK1, FARSA, RNF187, EFNA4, CORO1B, NOC2L, ZNF771, PAXX, SZRD1, SLC27A4, MCRIP1, PPP2R1A, PTGES2, HACL2, SLC75A1, NAT14, ATG4D, DOLK, ZGPAT, AGPAT1, MOGS, NRSN2, C1orf122, CFAP119,
SSR4P1, LSM4, CPTP, RING1, ZNF524, YIPF3, SGTA, CHST10, POMGNT1, FIBP, GNB1L, CCDC85B, VSIG10L, CDK4, EXOSC4, ESS2, FPGS, PARS2, TRABD, SEC61B, DAPK3, RPP25L, SLC61A1, KLHL17, BOP1,
LRRC41, NCDN, AKT1S1, ZNF668, GPR137, MRPL43, NAT9, ST6GALNAC4, CDPF1, CAVIN3, SNAP47, CDC42EP5, RPL18A, NSMF, SH3GL1, SIX5, CCDC106, MTG1, DPP3, ECE2, PGLS, TADA3, ENDOG, AC018755.16, MPV17L2

Transcription factor: ZNF784 (zinc finger protein 784)
